Organism: Mus musculus
Source: miEAA, GO Annotations mature

microRNAs (1):
- mmu-let-7e-5p

microRNA set: positive regulation of epithelial cell differentiation involved in kidney development (GO:2000698)
